Organism: Caenorhabditis elegans
Source: Alliance of Genome Resources curated wild-type expression

Genes expressed here (3):
- nhr-1 (Nuclear hormone receptor family member nhr-1;Nuclear receptor domain-containing protein): (Nematoda Life Stage, in situ reporter) PMID:38356318
- egl-27 (Egg-laying defective protein 27;GATA-type domain-containing protein): (L4 larva Ce, in situ reporter) PMID:22901814
- aly-2 (Chromatin target of PRMT1 protein C-terminal domain-containing protein): (L3 larva Ce, in situ reporter) PMID:22901814; (L1 larva Ce, in situ reporter) PMID:22901814

Further genes annotated to more specific terms (7):
- lap-1 (Leucine aminopeptidase 1)
- ZK899.2 (DUF7802 domain-containing protein)
- egl-26 (Egg-laying defective protein 26)
- unc-59 (Septin)
- ida-1 (Receptor-type tyrosine-protein phosphatase-like ida-1)
- unc-71 (Disintegrin and metalloproteinase domain-containing protein unc-71)
- abu-14 (Activated in Blocked Unfolded protein response)

Structure: stoma
Portion of the digestive tract between the oral opening and the definitely tri-radiate beginning of the esophagus (pharynx).
Identifier: WBbt:0008374
Parent terms: is a Anatomy; part of digestive tract
Child terms with annotated genes: buccal cavity (7)
